# prenylcysteine catabolic process

Organism: Xenopus laevis
Source: Gene Ontology annotations
Aspect: biological process
Evidence codes: IEA electronic annotation

The chemical reactions and pathways resulting in the breakdown of prenylcysteine, 3-methyl-2-buten-1-yl-cysteine, a derivative of the amino acid cysteine formed by the covalent addition of a prenyl residue.

Genes annotated directly (2):
- pcyox1l.L (prenylcysteine oxidase 1 like L homeolog): acts upstream of or within, IEA
- pcyox1.L (prenylcysteine oxidase 1 L homeolog): acts upstream of or within, IEA

Identifier: GO:0030328
Synonyms: prenylcysteine breakdown; prenylcysteine catabolism; prenylcysteine degradation
Parent terms: is a modified amino acid catabolic process
